Organism: Drosophila melanogaster
Source: FlyBase phenotype annotations (phenotypic class, or the anatomical structure affected)

Genes whose perturbation gives this phenotype (1):
- tup (tailup): tup<1> PMID:17276922; tup<isl-1> (somatic clone) PMID:17276922

Phenotype: adult antennal lobe projection neuron VM7 adPN
Adult uniglomerular antennal lobe projection neuron from the ad neuroblast lineage with dendrites that mainly innervate a VM7 antennal lobe glomerulus.
Identifier: FBbt:00067358
Synonyms: VM7 adPN
Parent terms: is a secondary neuron; is a antennal lobe projection neuron to mushroom body; is a adult antennal lobe projection neuron to lateral horn; is a adult uniglomerular antennal lobe projection neuron adPN
